Organism: Homo sapiens
Source: Enrichr library Rummagene transcription factors
Set type: gene sets mined from supplementary tables of open-access papers
Resource: https://rummagene.com/

Genes (11):
- ABCC8 (ATP binding cassette subfamily C member 8)
- CEL (carboxyl ester lipase)
- NEUROD1 (neuronal differentiation 1)
- PDX1 (pancreatic and duodenal homeobox 1)
- INS (insulin)
- KCNJ11 (potassium inwardly rectifying channel subfamily J member 11)
- BLK (BLK proto-oncogene, Src family tyrosine kinase)
- PAX4 (paired box 4)
- APPL1 (adaptor protein, phosphotyrosine interacting with PH domain and leucine zipper 1)
- GCK (glucokinase)
- KLF11 (KLF transcription factor 11)

Gene list: PMC6625604-dmso-12-1047.nxml--MODY Gene HNF4A
Study: PMC6625604
